Organism: Drosophila melanogaster
Source: Gene Ontology annotations
Aspect: biological process
Evidence codes: IEA electronic annotation

Genes annotated directly: involved in, IEA (5):
- CG4995 (uncharacterized protein)
- CG5535 (uncharacterized protein)
- CG5646 (uncharacterized protein)
- CG7255 (uncharacterized protein)
- slif (slimfast)

GO term: L-lysine transmembrane transport
The directed movement of L-lysine across a membrane.
Identifier: GO:1903401
Parent terms: is a L-lysine transport; is a L-alpha-amino acid transmembrane transport
